Organism: Homo sapiens
Source: Enrichr library GWAS Catalog 2025
Set type: genes mapped to variants associated with a trait
Resource: https://www.ebi.ac.uk/gwas

Genes (14):
EPG5, SH2D1B, SHANK1, BMPR1B, SIGLEC15, GPR32, UNC5C, ACP4, TFAP2C, SLC14A2, SPATA46, SLC14A1, NOS1AP, CLEC11A

Gene list: SUM OF STENOSIS
